Organism: Bos taurus
Source: Gene Ontology annotations
Aspect: biological process
Evidence codes: IEA electronic annotation

Genes annotated directly (1):
- PHKA1 (phosphorylase kinase regulatory subunit alpha 1): involved in, IEA

GO term: positive regulation of glycogen catabolic process
Any process that activates or increases the frequency, rate or extent of the chemical reactions and pathways resulting in the breakdown of glycogen.
Identifier: GO:0045819
Synonyms: positive regulation of glycogen breakdown; positive regulation of glycogen catabolism; positive regulation of glycogen degradation; positive regulation of glycogenolysis; up regulation of glycogen catabolic process; up-regulation of glycogen catabolic process
Parent terms: is a regulation of glycogen catabolic process; is a positive regulation of catabolic process; is a positive regulation of glycogen metabolic process
Regulates: positively regulates glycogen catabolic process
